MFSD4B (Homo sapiens): relations recorded in curated interaction databases

MFSD4B interacts with ART3 (BioGRID) [PMID 33961781]; ATP6V0D1 (IntAct/BioGRID) [PMID 28514442, 33961781]; C1orf74 (BioGRID) [PMID 33961781]; CRYL1 (BioGRID) [PMID 33961781]; CYB5B (IntAct/BioGRID) [PMID 32296183]; DCBLD2 (IntAct/BioGRID) [PMID 32296183]; DHRS9 (IntAct/BioGRID) [PMID 26186194, 28514442, 33961781]; DPH6 (IntAct/BioGRID) [PMID 26186194, 28514442, 33961781]; DYNC2H1 (IntAct/BioGRID) [PMID 27173435]; EIF2B2 (IntAct/BioGRID) [PMID 28514442, 33961781]; GNAI2 (IntAct/BioGRID) [PMID 26186194, 28514442, 33961781]; GPR12 (BioGRID) [PMID 33961781]; KYNU (BioGRID) [PMID 33961781]; MFSD6 (IntAct/BioGRID) [PMID 32296183]; PRKAG1 (IntAct/BioGRID) [PMID 26186194, 28514442, 33961781]; SPAG6 (BioGRID) [PMID 33961781]; TUBA3C (IntAct/BioGRID) [PMID 26186194, 28514442, 33961781]; TUBA3D (IntAct) [PMID 28514442]; VIRMA (BioGRID) [PMID 29507755]; VSTM1 (IntAct/BioGRID) [PMID 32296183].